# IRF3-mediated induction of type I IFN

Organism: Homo sapiens
Source: miEAA, miRPathDB Reactome mature

microRNAs (1):
hsa-miR-100-5p
